Gene set: positive regulation of nuclear division
Species: Homo sapiens
Database: Harmonizome dataset GO Biological Process Annotations 2025
Description: Any process that activates or increases the frequency, rate or extent of nuclear division, the partitioning of the nucleus and its genetic information. (Gene Ontology, GO_0051785)
Link: http://amigo.geneontology.org/amigo/term/GO:0051785
Set type: biological process
Association: gene-biological process associations from curated gene annotations
Measurement: association by literature curation

Genes (27):
CD28, INSR, INS, PDGFB, OOEP, IGF1, DMRT1, EDN1, SIRT2, NUSAP1, AURKA, IL1B, PHIP, NUP62, EPGN, IL1A, EDN3, IGF2, PDGFRB, EREG, BTC, RGCC, TGFA, DRD3, NPM2,
LRP5, EGF
